TTYH3
Homo sapiens, miEAA, miRTarBase mature

microRNAs (56):
hsa-miR-10b-5p, hsa-miR-6748-3p, hsa-miR-891a-3p, hsa-miR-6865-5p, hsa-miR-3909, hsa-miR-495-3p, hsa-miR-484, hsa-miR-6883-5p, hsa-miR-6852-3p, hsa-miR-3127-5p, hsa-miR-1277-5p, hsa-miR-143-3p, hsa-miR-5011-5p, hsa-miR-218-5p, hsa-miR-6781-5p, hsa-miR-2355-5p, hsa-miR-6764-5p, hsa-miR-4436b-3p, hsa-miR-6895-5p, hsa-miR-6837-5p, hsa-miR-7-1-3p, hsa-miR-1233-3p, hsa-miR-1296-5p, hsa-miR-4728-5p, hsa-miR-3665,
hsa-miR-5194, hsa-miR-6088, hsa-miR-6888-5p, hsa-miR-149-3p, hsa-miR-4428, hsa-miR-10a-5p, hsa-miR-4632-5p, hsa-miR-4770, hsa-miR-4646-3p, hsa-miR-339-5p, hsa-miR-150-5p, hsa-miR-4685-5p, hsa-miR-6785-5p, hsa-miR-5688, hsa-miR-564, hsa-miR-7-2-3p, hsa-miR-3620-3p, hsa-miR-4468, hsa-miR-6879-5p, hsa-miR-656-3p, hsa-miR-190a-3p, hsa-miR-3918, hsa-miR-6735-5p, hsa-miR-6815-5p, hsa-miR-7843-5p,
hsa-miR-4756-3p, hsa-miR-4433b-5p, hsa-miR-1915-3p, hsa-miR-410-3p, hsa-miR-1914-3p, hsa-miR-6738-5p
